PMC3146975__F1
Homo sapiens, Harmonizome dataset PFOCR Pathway Figure Associations 2024

Coordinate Regulation of mRNA Decay Networks by GU-rich Elements and CELF1 (Pathway Figure Optical Character Recognition, )

Study: PMC3146975
Link: https://pfocr.wikipathways.org/figures/PMC3146975__F1.html
Set type: pathway
Association: protein-pathway associations extracted from figures in published literature
Measurement: association by literature curation

Genes (12):
SHB, LAT, FYN, JUNB, SHOC2, SYK, GRB2, SRC, MPRIP, CREM, PPID, CSF1
